Gene set: Formation Of Incision Complex In GG-NER R-HSA-5696395
Species: Homo sapiens
Database: Enrichr library Reactome 2022
Set type: genes taking part in a curated pathway
Resource: https://reactome.org/download-data

Genes (42):
CCNH, CDK7, CETN2, CHD1L, CUL4A, CUL4B, DDB1, DDB2, ERCC1, ERCC2, ERCC3, ERCC4, ERCC5, GTF2H1, GTF2H2, GTF2H3, GTF2H4, GTF2H5, MNAT1, PARP1, PARP2, PIAS1, PIAS3, POLR1A, POLR1B,
RAD23A, RAD23B, RBX1, RNF111, RPA3, RPS27A, SUMO1, SUMO2, UBA52, UBB, UBC, UBE2I, UBE2N, UBE2V2, USP45, XPA, XPC
